phototransduction
Macaca mulatta, Gene Ontology annotations

The sequence of reactions within a cell required to convert absorbed photons into a molecular signal.

Identifier: GO:0007602
Parent terms: is a signal transduction; is a detection of light stimulus
Child terms with annotated genes: phototransduction, visible light (8); phototransduction, UV (1); G protein-coupled opsin signaling pathway (4)
Aspect: biological process
Evidence codes: IBA biological aspect of ancestor; IEA electronic annotation

Genes annotated directly: involved in, IBA (5):
- CABP1 (calcium binding protein 1)
- CABP2 (calcium binding protein 2)
- CABP4 (calcium binding protein 4)
- OPN3 (opsin 3)
- RRH (retinal pigment epithelium-derived rhodopsin homolog)

Genes annotated directly: involved in, IBA; IEA (7):
OPN4 OPN1SW OPN1LW RGR OPN1MW OPN5 RHO

Further genes annotated to more specific terms (6):
CHRM1 GNA11 GNAT1 GNAT2 GNAT3 PDE6C
